microRNA set: cellular response to muramyl dipeptide (GO:0071225)
Species: Mus musculus
Database: miEAA, GO Annotations indirect mature

microRNAs (11):
mmu-miR-1264-3p, mmu-miR-150-5p, mmu-miR-1958, mmu-miR-223-3p, mmu-miR-26a-5p, mmu-miR-3069-5p, mmu-miR-5101, mmu-miR-5134-5p, mmu-miR-669b-5p, mmu-miR-686, mmu-miR-692
